Pathway: nifedipine pharmacodynamics pathway
Species: Homo sapiens
Database: Rat Genome Database Pathway Ontology annotations
Description: The pathway of nifedipine-target interaction and of the biochemical or physiological responses to drug. The drug is a calcium channel blocker, particularly the L-type channel.  Genetic variations can cause differences in the response of the organism to the drug.
Identifier: PW:0001249
Parent terms: is a nifedipine drug pathway
Evidence codes: EXP inferred from experiment

Genes annotated directly: EXP from SMPDB (60):
- KCNQ1 (potassium voltage-gated channel subfamily Q member 1)
- ALG10B (ALG10 alpha-1,2-glucosyltransferase B)
- ATP1B4 (ATPase Na+/K+ transporting family member beta 4)
- TNNC1 (troponin C1, slow skeletal and cardiac type)
- ATP1A3 (ATPase Na+/K+ transporting subunit alpha 3)
- ADRB1 (adrenoceptor beta 1)
- SCN5A (sodium voltage-gated channel alpha subunit 5)
- ATP1B2 (ATPase Na+/K+ transporting subunit beta 2)
- ITPR1 (inositol 1,4,5-trisphosphate receptor type 1)
- ATP2A2 (ATPase sarcoplasmic/endoplasmic reticulum Ca2+ transporting 2)
- ATP1A2 (ATPase Na+/K+ transporting subunit alpha 2)
- CACNB1 (calcium voltage-gated channel auxiliary subunit beta 1)
- TNNT1 (troponin T1, slow skeletal type)
- TPM2 (tropomyosin 2)
- SNTA1 (syntrophin alpha 1)
- ABCC9 (ATP binding cassette subfamily C member 9)
- KCNA5 (potassium voltage-gated channel subfamily A member 5)
- TNNI1 (troponin I1, slow skeletal type)
- ATP1A1 (ATPase Na+/K+ transporting subunit alpha 1)
- KCNJ4 (potassium inwardly rectifying channel subfamily J member 4)
- TNNT3 (troponin T3, fast skeletal type)
- TNNC2 (troponin C2, fast skeletal type)
- KCNJ3 (potassium inwardly rectifying channel subfamily J member 3)
- ABCC8 (ATP binding cassette subfamily C member 8)
- KCND3 (potassium voltage-gated channel subfamily D member 3)
- CHRM2 (cholinergic receptor muscarinic 2)
- CALM1 (calmodulin 1)
- RYR2 (ryanodine receptor 2)
- KCNH2 (potassium voltage-gated channel subfamily H member 2)
- CACNA1G (calcium voltage-gated channel subunit alpha1 G)
- KCNJ8 (potassium inwardly rectifying channel subfamily J member 8)
- SNTB2 (syntrophin beta 2)
- TNNI2 (troponin I2, fast skeletal type)
- PLCB1 (phospholipase C beta 1)
- CACNA1H (calcium voltage-gated channel subunit alpha1 H)
- MYLK (myosin light chain kinase)
- KCNJ2 (potassium inwardly rectifying channel subfamily J member 2)
- TNNT2 (troponin T2, cardiac type)
- ATP1B3 (ATPase Na+/K+ transporting subunit beta 3)
- CACNA1C (calcium voltage-gated channel subunit alpha1 C)
- KCNIP2 (potassium voltage-gated channel interacting protein 2)
- PRKAR1A (protein kinase cAMP-dependent type I regulatory subunit alpha)
- KCNE2 (potassium voltage-gated channel subfamily E regulatory subunit 2)
- FXYD2 (FXYD domain containing ion transport regulator 2)
- TPM1 (tropomyosin 1)
- ATP1B1 (ATPase Na+/K+ transporting subunit beta 1)
- KCNJ5 (potassium inwardly rectifying channel subfamily J member 5)
- KCNJ11 (potassium inwardly rectifying channel subfamily J member 11)
- KCNK1 (potassium two pore domain channel subfamily K member 1)
- PLN (phospholamban)
- ATP1A4 (ATPase Na+/K+ transporting subunit alpha 4)
- TNNI3 (troponin I3, cardiac type)
- KCNE1 (potassium voltage-gated channel subfamily E regulatory subunit 1)
- HCN4 (hyperpolarization activated cyclic nucleotide gated potassium channel 4)
- AGTR1 (angiotensin II receptor type 1)
- PRKACA (protein kinase cAMP-activated catalytic subunit alpha)
- DLG1 (discs large MAGUK scaffold protein 1)
- SNTB1 (syntrophin beta 1)
- CACNA2D2 (calcium voltage-gated channel auxiliary subunit alpha2delta 2)
- SLC8A1 (solute carrier family 8 member A1)
